primary pigmented nodular adrenocortical disease 4
Caenorhabditis elegans, Alliance of Genome Resources disease annotations

A primary pigmented nodular adrenocortical disease that has material basis in duplication on chromosome 19p13 that includes the PRKACA gene.

Identifier: DOID:0070549
Synonyms: adrenal Cushing syndrome, due to PPNAD4; chromosome 19p13 duplication syndrome; PPNAD4
Parent terms: is a autosomal dominant disease; is a primary pigmented nodular adrenocortical disease
Evidence codes: IEA electronic annotation

Associated genes (1):
- kin-1 (cAMP-dependent protein kinase catalytic subunit): implicated via orthology, IEA based on PRKACA (Hsa)
